Organism: Homo sapiens
Source: miEAA, miRTarBase mature

microRNAs (21):
hsa-miR-103a-3p hsa-miR-15a-5p hsa-miR-15b-5p hsa-miR-16-5p hsa-miR-195-5p hsa-miR-3671 hsa-miR-3912-5p hsa-miR-3942-5p hsa-miR-424-5p hsa-miR-4524a-5p hsa-miR-4524b-5p hsa-miR-4703-5p hsa-miR-497-5p hsa-miR-503-5p hsa-miR-562 hsa-miR-5697 hsa-miR-589-3p hsa-miR-607 hsa-miR-646 hsa-miR-6826-5p hsa-miR-6838-5p

microRNA set: CYP26B1
